microRNA set: Nef Mediated CD4 Down-regulation
Species: Homo sapiens
Database: miEAA, miRPathDB Reactome mature

microRNAs (3):
- hsa-miR-31-5p
- hsa-miR-34a-5p
- hsa-miR-6784-5p
